Organism: Mus musculus
Source: miEAA, NPInter mature

microRNAs (4):
mmu-miR-126a-5p, mmu-miR-1971, mmu-miR-1981-5p, mmu-miR-6240

microRNA set: Slc25a3
